GO term: lipoprotein biosynthetic process
Species: Mus musculus
Database: Gene Ontology annotations
Description: The chemical reactions and pathways resulting in the formation of any conjugated, water-soluble protein in which the covalently attached nonprotein group consists of a lipid or lipids.
Identifier: GO:0042158
Synonyms: lipoprotein anabolism; lipoprotein biosynthesis; lipoprotein formation; lipoprotein synthesis
Parent terms: is a macromolecule biosynthetic process; is a lipoprotein metabolic process
Child terms with annotated genes: protein lipidation (44)
Aspect: biological process
Evidence codes: IDA direct assay; IEA electronic annotation; IGI genetic interaction; IMP mutant phenotype; ISO sequence orthology; ISS sequence or structural similarity

Genes annotated directly (6):
- Abca1 (ATP-binding cassette, sub-family A member 1): acts upstream of or within, IMP PMID:12859204; IMP PMID:15520446 | involved in, ISO; IEA
- Lcat (lecithin cholesterol acyltransferase): acts upstream of or within, IDA PMID:16245952
- Apoe (apolipoprotein E): acts upstream of or within, IGI with Apoa1 PMID:14595002 | involved in, ISS; IEA; ISO
- Apobec1 (apolipoprotein B mRNA editing enzyme, catalytic polypeptide 1): acts upstream of or within, IGI with Apob (occurs in hepatocyte) PMID:13130124
- Apob (apolipoprotein B): acts upstream of or within, IGI with Apobec1 (occurs in hepatocyte) PMID:13130124
- Apoa1 (apolipoprotein A-I): acts upstream of or within, IGI with Apoe PMID:14595002; IMP PMID:16245952

Further genes annotated to more specific terms (43):
- Zdhhc22 (zinc finger, DHHC-type containing 22)
- Ppm1a (protein phosphatase 1A, magnesium dependent, alpha isoform)
- Atg7 (autophagy related 7)
- Atg10 (autophagy related 10)
- Zdhhc16 (zinc finger, DHHC domain containing 16)
- Porcn (porcupine O-acyltransferase)
- Nmt1 (N-myristoyltransferase 1)
- Atg16l1 (autophagy related 16 like 1)
- Ugcg (UDP-glucose ceramide glucosyltransferase)
- Clip3 (CAP-GLY domain containing linker protein 3)
- Map6d1 (MAP6 domain containing 1)
- Zdhhc11 (zinc finger, DHHC domain containing 11)
- Zdhhc19 (zinc finger, DHHC domain containing 19)
- Zdhhc14 (zinc finger, DHHC domain containing 14)
- Zdhhc6 (zinc finger, DHHC domain containing 6)
- Zdhhc17 (zinc finger, DHHC domain containing 17)
- Zdhhc7 (zinc finger, DHHC domain containing 7)
- Col6a1 (collagen, type VI, alpha 1)
- Ppm1b (protein phosphatase 1B, magnesium dependent, beta isoform)
- Zdhhc12 (zinc finger, DHHC domain containing 12)
- Irgm1 (immunity-related GTPase family M member 1)
- Hhat (hedgehog acyltransferase)
- Zdhhc15 (zinc finger, DHHC domain containing 15)
- Zdhhc21 (zinc finger, DHHC domain containing 21)
- Zdhhc1 (zinc finger, DHHC domain containing 1)
- Mboat4 (membrane bound O-acyltransferase domain containing 4)
- Atg5 (autophagy related 5)
- Zdhhc20 (zinc finger, DHHC domain containing 20)
- Zdhhc2 (zinc finger, DHHC domain containing 2)
- Wipi2 (WD repeat domain, phosphoinositide interacting 2)
- Zdhhc9 (zinc finger, DHHC domain containing 9)
- Zdhhc8 (zinc finger, DHHC domain containing 8)
- Mttp (microsomal triglyceride transfer protein)
- Zdhhc3 (zinc finger, DHHC domain containing 3)
- Zdhhc18 (zinc finger, DHHC domain containing 18)
- Igtp (interferon gamma induced GTPase)
- Irgm2 (immunity-related GTPase family M member 2)
- Zdhhc23 (zinc finger, DHHC domain containing 23)
- Alox12b (arachidonate 12-lipoxygenase, 12R type)
- Zdhhc5 (zinc finger, DHHC domain containing 5)
- Glul (glutamate-ammonia ligase)
- Selenok (selenoprotein K)
- Nmt2 (N-myristoyltransferase 2)
